Organism: Homo sapiens
Source: Harmonizome dataset NURSA Protein Complexes
Set type: protein complex
Association: protein-protein complex associations by identification of protein in complex recovered using IP-MS
Measurement: protein complex by immuno-precipitation followed by mass spectrometry

Genes (345):
TUBAL3, PUF60, YBX1, SQSTM1, DDX3Y, WDR82, RPS13, UTP3, NUP153, DDX52, ZC3H18, TP53BP1, UBAP2L, NPM1, LAS1L, MYH9, NFIA, RACGAP1, SYNCRIP, HDAC1, POLR1G, H2AC8, TUBA3E, SMARCC1, ZNF331,
RBM15, SCAF11, CSTA, PUM1, TMPO, KMT2A, H1-1, PCBP1, CPSF6, MYBBP1A, SP1, THRAP3, HSPA1B, ZFR, VIM, NUP155, NOP58, HCFC1, NELFA, NTPCR, RANGAP1, NOP56, COIL, HSPA9, LRRC10,
HNRNPF, NMNAT1, P4HA1, RFC2, RSL1D1, RFC3, RPS27A, SF3B1, RPL29, HSPA1L, RPL5, HNRNPAB, ZNF687, RPL6, TRIM24, ELOA, RPS17, NOP2, SRP14, SNRNP200, JUNB, IPO5, NONO, DHX9, RPL4,
CLASP1, USP7, PRPF8, RPL23A, ILF2, DHX15, NUP160, RPL10A, KPNB1, PABPC1, MAGED2, DCD, HSPD1, TOP2A, DDB1, DLD, XPO1, PDCD6IP, CSTF3, MCM3, SUPT16H, SPATS2, RPL14, NDRG1, SMC2,
UTP4, ELOB, EIF4A2, EIF4A1, H1-3, TUBA1B, DDX3X, DDX18, GSTK1, WDR36, HSPA8, CTNND1, RPL24, SFPQ, RPS8, RPL8, TOP1, RPS23, VPS50, WIZ, DDX19A, DDX50, KDM1A, POLDIP3, CNOT1,
IMP3, RPL15, BRIX1, GTF3C2, IGFBP3, RBM39, CCT8, RBMXL1, HSPB1, NOL11, DKC1, LMNB1, ZNF148, RPS24, NOLC1, RPL19, NUMA1, CNOT2, HNRNPC, HNRNPU, RPLP1, HSPA5, PCMT1, DDX5, SUB1,
VIRMA, PHF8, CNOT3, EXOSC7, ARF4, EIF2S1, GTF3C3, GTF3C5, NIBAN2, NR4A1, HSP90B1, KNOP1, EIF4A3, TUBB3, GATAD2B, NHP2, HNRNPH2, UTP15, RFC4, CCDC137, TIA1, RPLP0, DSP, ACTB, RBM10,
ADARB1, PLOD1, TARDBP, NAT10, BCLAF1, EXOSC10, RPL13, AFAP1, PBRM1, UTP18, PRPF4, SMARCC2, WEE1, NOP9, KIF22, XRCC6, DDX47, TPX2, WTAP, RPS3A, HNRNPL, WDR43, KPNA1, CHD4, VARS1,
EEF1D, PRPF31, FBL, SUPT6H, KIFC1, SF3B3, RPS11, TAF6L, TOP2B, SRRM2, RFC5, RIMBP3, NUCLEOLIN, MKI67, IPO9, EEF1A1, API5, TOP1MT, COPZ1, HSP90AA1, RBM25, TRAPPC5, CHTF18, TAF10, TRIP13,
SMARCE1, KIF23, FLYWCH2, FEN1, PAWR, ACTC1, RPLP2, RARS1, KIF11, TUBB4B, RFC1, H2BC10, DNM2, BABAM2, GTF2I, PRPF40A, CSE1L, RUVBL2, ARID2, RPL11, SMARCA5, RBBP7, PCBP2, CDC5L, PTBP1,
HNRNPD, NIFK, SMARCA4, NFRKB, SEC16A, HNRNPK, POLR1E, DLST, PARP1, H1-10, CALU, MDC1, HNRNPA1, HSP90AB1, HMGA1, ALYREF, LMNA, HP1BP3, U2AF1, HLTF, PDCD11, FIP1L1, MAP2K2, EXOSC4, INTS4,
RCOR1, RPL7A, HRNR, NACC1, KHDRBS1, TUBB, KLC4, SCAF4, R3HDM1, SHMT1, SNRPB2, MTA2, OGDH, WDR5, RPL18, PPP1CC, TRIM33, RPL9, MATR3, RBM28, DLAT, QKI, POLR1A, NUP133, RCN1,
RIF1, RPS6, MIDEAS, EXOSC9, RPS3, GNL3L, PDS5A, SMAP1, RUVBL1, PRPF19, PWP2, DIDO1, RPL17P39, TAF6, SMC3, INPPL1, PPP1R10, SYMPK, DDX46, U2AF2, HNRNPM, PSMC6, MTREX, RPL7, DDX21,
RAVER1, PSMB3, TPR, EEF1G, TBL3, R3HDM2, TRIM28, RPL3, ILF3, RPL10, RBM14, NUP107, TRIM21, C12orf43, IQGAP1, ELAVL1, EPRS1, PRKDC, DDX17, RPL21

Set: BL2795 (TRIM24)
